# PMC11095602__F2

Organism: Homo sapiens
Source: Harmonizome dataset PFOCR Pathway Figure Associations 2024
Set type: pathway
Association: protein-pathway associations extracted from figures in published literature
Measurement: association by literature curation

Senescence-associated lymphoma progression and drug resistance (Pathway Figure Optical Character Recognition, )

Genes (12):
- ABCC4 (ATP binding cassette subfamily C member 4 (PEL blood group))
- BTK (Bruton tyrosine kinase)
- EZH2 (enhancer of zeste 2 polycomb repressive complex 2 subunit)
- GATA4 (GATA binding protein 4)
- JAK2 (Janus kinase 2)
- JAK3 (Janus kinase 3)
- MTOR (mechanistic target of rapamycin kinase)
- MYC (MYC proto-oncogene, bHLH transcription factor)
- MYD88 (MYD88 innate immune signal transduction adaptor)
- NANOG (Nanog homeobox)
- SOX2 (SRY-box transcription factor 2)
- STAT3 (signal transducer and activator of transcription 3)

Study: PMC11095602
Link: https://pfocr.wikipathways.org/figures/PMC11095602__F2.html
